# membrane protein ectodomain proteolysis

Organism: Drosophila melanogaster
Source: Gene Ontology annotations
Aspect: biological process
Evidence codes: IBA biological aspect of ancestor; IDA direct assay; IEA electronic annotation; IMP mutant phenotype; ISS sequence or structural similarity

The proteolytic cleavage of transmembrane proteins and release of their ectodomain (extracellular domain).

Genes annotated directly (9):
- aph-1 (anterior pharynx defective 1): involved in, IDA PMID:20421416
- Kul (Kuzbanian-like): involved in, IDA PMID:15576412; ISS; IBA
- kuz (kuzbanian): involved in, IDA PMID:15576412; ISS; IBA
- Meltrin (meltrin): involved in, IDA PMID:15576412; ISS; IBA
- Nct (Nicastrin): involved in, IMP PMID:11781576; IDA PMID:20421416
- pen-2 (presenilin enhancer): involved in, IDA PMID:20421416
- Psn (Presenilin): involved in, IDA PMID:20421416; IBA
- sona (sol narae): involved in, IBA
- Tace (tace): involved in, IDA PMID:15576412; IMP (part of tumor necrosis factor-mediated signaling pathway) PMID:27076079; IDA PMID:32715522; IDA PMID:36476876; 3 more

Identifier: GO:0006509
Synonyms: ectodomain cleavage
Parent terms: is a membrane protein proteolysis
